Set: YY1-22570637-MALME-3M-HUMAN
Species: Homo sapiens
Database: Harmonizome dataset ChEA Transcription Factor Binding Site Profiles
Study: PMID:22570637
Set type: transcription factor binding site profile
Association: gene-transcription factor binding site profile associations from low-throughput or high-throughput transcription factor functional studies
Measurement: association by data aggregation

Genes (1023):
AADACL2, AAGAB, ABCC5, ABCC8, ABCF1, ABHD14B, ABHD16A, ABRACL, ABTB3, ACADM, ACBD5, ACE2, ACOT7, ACRBP, ACSS2, ACTBL2, ACTL6B, ACTR8, ACVRL1, ADCY9, ADGRE5, ADGRG7, ADH1B, ADI1, ADISSP,
ADO, AGO2, AGO3, AGPAT1, AGTPBP1, AHDC1, AK1, AKT1S1, ALDOC, ALPG, ANAPC1, ANAPC15, ANKLE1, ANKRD28, ANKRD54, ANP32D, AP1G1, AP3B2, AP3D1, AP5M1, APEX1, APH1A, API5, APOBEC3B, APOBEC3C,
APOBEC3F, APOC1, APOM, ARC, ARCN1, ARF4, ARG2, ARHGEF18, ARPC1A, ASAP2, ASAP3, ASB9, ASCL2, ASGR1, ASPHD1, ASPRV1, ASTL, ATAT1, ATG4C, ATP5MF, ATP5MGL, ATRAID, AURKA, AVPI1, AZGP1,
B3GNT3, BABAM1, BAG4, BCKDK, BEAN1, BEST4, BHLHE23, BICDL3P, BLM, BLOC1S2, BMP10, BOP1, BORCS6, BPIFA4P, BRD4, BRICD5, BRIP1, BRIX1, BRK1, BTD, BTF3P11, BTN2A1, BTN2A2, BTN2A3P, C10orf95,
C11orf16, C18orf32, C1orf105, C1QL4, C1QTNF3, C2, C20orf96, C2orf78, CA3, CA5A, CAPZA1, CASP9, CCDC117, CCDC121, CCDC170, CCDC40, CCDC43, CCL20, CCNL2, CCNP, CCP110, CCT3, CCT6A2P, CD151, CD160,
CD244, CD2BP2, CD300E, CD40, CD9, CDC34, CDHR3, CELSR3, CEP290, CERT1, CFAP141, CFAP161, CFAP69, CFAP90, CHD7, CHEK2, CHERP, CHIA, CHST3, CIB2, CIDEC, CIMAP1A, CLDN19, CLIP4, CMTM2,
CNKSR1, COA6, COG2, COL22A1, COL27A1, COL5A1, COMMD1, COPS7A, COPS8, COPZ1, COQ6, COQ8B, CPNE9, CRAT, CREM, CRHR1, CSNK2B, CTIF, CTNNBL1, CUEDC2, CUL7, CXCL16, CYB5R3, CYP1A1, CYP2D7,
CYP3A4, CYTH2, DAPK1, DAPK3, DAPL1, DCAF13, DCD, DCN, DCTN1, DCUN1D1, DDAH2, DEF6, DEFB134, DENND1C, DENND2C, DENND5B, DERL3, DES, DESI1, DESI2, DIDO1, DLEU2L, DLG4, DLGAP1, DMAC2L,
DNAAF3, DNAH14, DNAH17, DNAJC1, DNAJC8, DND1, DNLZ, DNM1, DNM1P35, DNMT1, DNMT3A, DOCK7, DOHH, DPF1, DPP9, DPPA2, DRC3, DSPP, DTNB, DUSP26, DXO, DYNC1H1, E2F3, EBNA1BP2, ECE2,
ECM2, ECT2L, EDC4, EEF1A1, EEF1G, EEF2K, EFCAB10, EFHC1, EHBP1L1, EHD1, EIF3D, EIF3L, ELFN1, EMC6, ENTHD1, ENTPD6, EPS15, ERBB2, ERCC1, ERICH6, ESRRB, ESRRG, ETHE1, EXOSC1, FABP12,
FAM149B1, FAM184B, FAM78B, FAM86C1P, FAM89A, FANCB, FANCE, FBXO30, FCSK, FDPS, FEM1A, FGF8, FGL2, FKBP5, FLJ37201, FOSB, FOXF1, FOXO4, FPR3, FRG1BP, FRZB, FTO, FTSJ1, FUNDC2P2, FUT2,
FUT5, FZD7, FZR1, GAL3ST1, GAPDH, GARIN1A, GATA2, GATA5, GATD1, GATD3, GBA3, GBX1, GDF11, GFM1, GFUS, GGA2, GIMAP1, GIMAP2, GIMAP6, GJB5, GJC3, GKN1, GMNN, GMPR, GNA14,
GNA15, GNAI2, GNB2, GNB3, GNL3, GOSR2, GPAA1, GPATCH11, GPR22, GPR32, GPR45, GPR55, GPR84, GPR87, GPSM2, GRIK5, GRWD1, GSDMC, GTF2H3, GTF2H4, GTPBP2, GTPBP3, GUCA1A, H2AC6, H3C6,
H3C7, HAO1, HAR1B, HAS2, HAUS7, HBA2, HBM, HGSNAT, HHIPL1, HIGD1B, HIGD2B, HIVEP3, HLA-DMA, HLA-DMB, HLA-DOA, HLA-DPB1, HLX, HMOX2, HNF4A, HORMAD2, HOXA4, HOXB13, HOXC8, HOXC9, HPS5,
HRK, HRNR, HS3ST6, HSDL2, HSFX2, HSPA1L, HSPA4, HSPA6, HSPBP1, HTR3B, HTRA1, HTRA4, HYAL2, IAH1, ID4, IDI1, IER5L, IFIT5, IFT43, IGDCC3, IGFN1, IKBKB, IL1A, IL2RB, IL32,
IL6, IL6R, INE2, ING4, INO80E, INPP5F, INPP5J, INTS1, INTS13, INTS3, IP6K3, IPO4, IQSEC3, ISYNA1, ITGB4, JAML, JMJD7, JRK, JUNB, KAT2B, KCNB1, KCNC4, KCND1, KCNJ2, KCTD12,
KDM6B, KHDRBS1, KIAA0753, KIR3DX1, KLF4, KLF6, KLHL41, KRAS, KRT10-AS1, KRT2, KRT33A, KRT35, KRT36, KRT37, KRT5, KRT74, KRT86, KRTAP13-1, KRTAP2-2, LAIR2, LAMC1, LBH, LCE1A, LCE2A, LCE2B,
LCE3C, LCK, LCN2, LDAH, LDB1, LDB3, LDLRAD2, LELP1, LENEP, LEO1, LEP, LETM2, LILRA6, LILRB2, LIN52, LIN9, LINC00174, LINC00652, LINC00696, LINC02694, LINGO4, LIX1L, LMOD1, LNPEP, LOC100240734,
LOC340357, LOC442293, LOC63930, LPIN1, LRIT1, LRRC17, LRRC46, LSM7, LUZP6, LY6G6F, LYG2, LYPD1, LYZL1, LYZL6, MACF1, MAF, MAFK, MAGI2, MAN1C1, MAP1S, MAP2K5, MAP7D1, MAPK14, MAPKAPK5, MAU2,
MBD3, MBD3L2, MBTPS2, MCEE, MCF2L, MCM8, MED1, MED12L, METTL2B, MFSD6L, MGAT1, MGC16142, MGLL, MICAL2, MICAL3, MIGA1, MIR1181, MIR1234, MIR124-3, MIR1256, MIR1265, MIR144, MIR183, MIR192, MIR199B,
MIR203A, MIR24-1, MIR26A1, MIR495, MIR515-2, MIR518B, MIR589, MIR608, MIR643, MIR769, MIR937, MIR99B, MLF1, MMP16, MMP19, MMP25, MNX1, MOB1A, MORC2-AS1, MPV17L, MRM2, MROH1, MRPL11, MRPL43, MRPL46,
MRPS11, MRTFA, MSANTD2, MT1G, MTA2, MTMR10, MTMR2, MTURN, MUC12, MUC21, MUM1, MUSK, MYD88, MYEF2, MYH16, MYLK2, MYO19, MYO1C, MYO9B, MYOM1, NAA15, NAA38, NAA40, NACA, NACAD,
NADK, NAPSB, NBPF15, NBPF6, NCSTN, NDUFA2, NDUFAF7, NDUFB1, NDUFB8, NECTIN1, NEDD9, NETO1, NFE2, NIF3L1, NKIRAS1, NKX6-3, NME2P1, NMRK2, NOL6, NONO, NOP2, NOTCH2NLA, NPEPPS, NPPB, NRBF2,
NRN1L, NSUN5, NTN3, NTSR1, NTSR2, NUCB1, OAS1, OR10G2, OR1F1, OR2B3, OR2V2, OR4K17, OR4K5, OR4L1, OR4N5, OR6C75, OR7D2, OST4, OSTC, OTOF, OTOP3, P3H3, PA2G4, PABPC4, PADI4,
PAIP2B, PARP3, PARP6, PATE2, PATL2, PATZ1, PBXIP1, PCBP4, PCDH1, PCDHB6, PCGF1, PCK1, PCNX3, PDAP1, PEBP4, PEF1, PELI1, PEPD, PEX39, PGAM2, PGAP2, PGD, PGPEP1, PGS1, PHACTR2,
PHLDB1, PHYHIP, PI16, PI4K2A, PIAS4, PIDD1, PIGO, PIP5KL1, PKM, PLA2G1B, PLA2G4E, PLEKHA5, PLEKHD1, PMS2, PMVK, PNCK, PNPLA6, POLD1, POLH, POLL, POLR2J3, POLR3H, POP7, POTEF, POU5F1,
PPCS, PPDPFL, PPIAL4G, PPL, PPM1A, PPM1N, PPOX, PPP1R13B, PPP1R18, PPP1R3G, PPP2R5D, PPP4R3B, PRDX2, PRDX3, PRELID3A, PRELP, PREX1, PRMT7, PROC, PRORSD1P, PRPH, PRR7, PRRG2, PRRX1, PRSS22,
PRSS27, PRSS36, PRTN3, PRX, PSCA, PSG6, PSMB5, PSMD1, PSPN, PTGES2, PTK2, QARS, QSOX2, RAB1B, RAB2B, RAB40C, RALY, RAP1GAP, RBCK1, RBFOX2, RBM8A, RBP7, RCC1, RCC2, RDH13,
RGN, RGS22, RHBDL3, RHOT1, RILPL1, RIMBP2, RIMS4, RIPOR3, RNASE11, RNASEH2A, RNASEH2B, RNASEH2C, RNF115, RNF17, RNF181, RNF207, RNF220, RNF32, RNF39, ROM1, ROMO1, ROR1, RP9, RPF2, RPH3AL,
RPL23AP32, RPL29, RPL34, RPL3L, RPS15AP10, RPS28, RPUSD3, RRAS, RSPH4A, RSPRY1, RTKN, RTL1, RTL6, S100A5, S100A7, S100A7P3, S100P, S1PR5, SACK1F, SAMD8, SAMTOR, SAPCD1, SART3, SAT2, SCARF1,
SCARNA2, SCG2, SCGB1A1, SCOC, SCRT1, SDAD1, SDC4, SDHAP1, SDHC, SDR16C6P, SEMA3B, SEMG1, SEPHS2, SERPINB6, SERTAD1, SET, SETD1A, SETD3, SFXN3, SGPP1, SGSM1, SH2D4A, SH3BP1, SHE, SHFL,
SHKBP1, SHPK, SIGLEC7, SIRAL2, SIT1, SLA2, SLC11A1, SLC12A4, SLC13A3, SLC16A10, SLC16A14, SLC18A1, SLC22A23, SLC23A1, SLC24A3, SLC25A2, SLC25A28, SLC25A38, SLC27A2, SLC2A3, SLC2A7, SLC35C1, SLC38A5, SLC39A3, SLC48A1,
SLC4A1AP, SLC75A1, SLC9A8, SLU7, SMC1B, SMCO2, SMCO3, SMCR5, SMNDC1, SMPD3, SMTN, SNAI2, SNAP23, SNAPC4, SNAR-B2, SNHG32, SNORA64, SNORA65, SNORD52, SNORD53, SNORD60, SNORD72, SNRNP200, SNTA1, SNX14,
SNX31, SNX4, SOCS1, SP2, SPATA16, SPATS2, SPC24, SPEM2, SPEN, SPHAR, SPHK1, SPIRE1, SPMIP2, SPTA1, SPTBN5, SPTSSA, SRGAP1, SRRM3, SRRM4, SSBP4, SSC4D, SSC5D, STARD3, STBD1, STMN1,
STUB1, SUCO, SUPT7L, SUPV3L1, SUV39H2, SYNGAP1, SYNGR1, SYNGR3, SYNGR4, TAF13, TAF6, TAF8, TAOK2, TAOK3, TAPBP, TAS2R46, TBC1D23, TBC1D24, TBPL2, TCF3, TCHP, TCP11, TCTN1, TDRD9, TEDC2,
TERF2, TEX261, TEX56P, TFAP2C, TFF3, THAP3, THEM4, THRA, TIMM13, TLR2, TMA7, TMBIM1, TMED2, TMEM114, TMEM163, TMEM176A, TMEM18, TMEM219, TMEM50B, TMEM63B, TMEM69, TMEM79, TMEM94, TMPPE, TMPRSS4,
TNFRSF14, TNFRSF19, TNP1, TNRC6C, TNXA, TOM1L2, TOMM6, TOPORS, TOR1A, TPX2, TRABD2A, TRAF2, TRAP1, TRIM16L, TRIM27, TRIM4, TRIM54, TRIM65, TRPC4AP, TRPM8, TSC2, TSC22D4, TSG101, TSPAN14, TSPAN16,
TSPAN3, TSR1, TST, TSTD1, TSTD2, TTC9, TTC9B, TTI1, TTL, TTYH2, TUBA4B, TUBB, TUBB2A, TUBGCP4, TUSC2, TWF2, TXNDC15, UBB, UBE2Q1, UBOX5, UGT1A10, UNC13D, UNG, URM1, USF2,
USP19, USP28, UVSSA, VAMP2, VCF1, VIL1, VPS18, VPS52, VRTN, VSTM2L, VWA7, WDR82, WDR83, WFIKKN1, WHR1, WNT2B, XKR8, XRCC6, YARS1, YRDC, YTHDC2, YWHAE, YWHAZ, ZBED8, ZBTB14,
ZBTB22, ZBTB7B, ZC3H11A, ZCCHC3, ZCCHC9, ZFAND2B, ZFAND3, ZFP37, ZFTRAF1, ZKSCAN1, ZKSCAN4, ZMAT5, ZMIZ1, ZMYM2, ZMYM4, ZMYND12, ZMYND15, ZNF200, ZNF217, ZNF225, ZNF227, ZNF252P, ZNF318, ZNF347, ZNF385A,
ZNF41, ZNF415, ZNF428, ZNF438, ZNF517, ZNF525, ZNF546, ZNF57, ZNF589, ZNF623, ZNF654, ZNF665, ZNF689, ZNF697, ZNF75A, ZNF780A, ZNF800, ZNF816, ZNFX1, ZP4, ZRSR2, ZSCAN10, ZSCAN32
